# DEXFOSFOSERINE

Organism: Homo sapiens
Source: DGIdb

Targets (4):
- GRM4 (glutamate metabotropic receptor 4): agonist; GuideToPharmacology
- GRM6 (glutamate metabotropic receptor 6): agonist; GuideToPharmacology
- GRM7 (glutamate metabotropic receptor 7): agonist; GuideToPharmacology
- GRM8 (glutamate metabotropic receptor 8): agonist; GuideToPharmacology
